# telomere maintenance via recombination

Organism: Homo sapiens
Source: miEAA, miRPathDB GO Biological process mature

microRNAs (3):
hsa-miR-1301-5p, hsa-miR-6502-5p, hsa-miR-96-5p
